Organism: Homo sapiens
Source: MSigDB 2026.2.Hs, GO biological process

Members (32):
- ALOX15B (arachidonate 15-lipoxygenase type B)
- BMP4 (bone morphogenetic protein 4)
- COPS3 (COP9 signalosome subunit 3)
- CYP27B1 (cytochrome P450 family 27 subfamily B member 1)
- DSG1 (desmoglein 1)
- DSP (desmoplakin)
- ELAPOR2 (endosome-lysosome associated apoptosis and autophagy regulator family member 2)
- ETV4 (ETS variant transcription factor 4)
- FOXC1 (forkhead box C1)
- IL20 (interleukin 20)
- KDF1 (keratinocyte differentiation factor 1)
- KRT10 (keratin 10)
- KRT14 (keratin 14)
- KRT2 (keratin 2)
- MACROH2A1 (macroH2A.1 histone)
- MACROH2A2 (macroH2A.2 histone)
- MED1 (mediator complex subunit 1)
- MIR125B1 (microRNA 125b-1)
- NCOA3 (nuclear receptor coactivator 3)
- NME2 (NME/NM23 nucleoside diphosphate kinase 2)
- NUMA1 (nuclear mitotic apparatus protein 1)
- PKP1 (plakophilin 1)
- PPARD (peroxisome proliferator activated receptor delta)
- PRKCH (protein kinase C eta)
- SFN (stratifin)
- SFRP4 (secreted frizzled related protein 4)
- SPRR5 (small proline rich protein 5)
- SULT2B1 (sulfotransferase family 2B member 1)
- TMEM79 (transmembrane protein 79)
- TRIM16 (tripartite motif containing 16)
- VDR (vitamin D receptor)
- ZBED2 (zinc finger BED-type containing 2)

Gene list: GOBP_POSITIVE_REGULATION_OF_EPIDERMIS_DEVELOPMENT
positive regulation of epidermis development
Exact source: GO:0045684
